Organism: Mus musculus
Source: miEAA, GO Annotations indirect mature

microRNAs (2):
mmu-miR-30e-5p, mmu-miR-758-3p

microRNA set: cellular response to mineralocorticoid stimulus (GO:0071389)
